GO term: regulation of mitotic metaphase/anaphase transition
Species: Arabidopsis thaliana
Database: Gene Ontology annotations
Description: Any process that modulates the frequency, rate or extent of the cell cycle process in which a cell progresses from metaphase to anaphase during mitosis, triggered by the activation of the anaphase promoting complex by Cdc20/Sleepy homolog which results in the degradation of Securin.
Identifier: GO:0030071
Parent terms: is a regulation of mitotic cell cycle phase transition; is a regulation of metaphase/anaphase transition of cell cycle
Regulates: regulates metaphase/anaphase transition of mitotic cell cycle
Child terms with annotated genes: negative regulation of mitotic metaphase/anaphase transition (10); positive regulation of mitotic metaphase/anaphase transition (6); regulation of mitotic cell cycle spindle assembly checkpoint (1)
Aspect: biological process
Evidence codes: IBA biological aspect of ancestor

Genes annotated directly (2):
- UBC20 (ubiquitin-conjugating enzyme 20): involved in, IBA
- UBC19 (ubiquitin-conjugating enzyme19): involved in, IBA

Further genes annotated to more specific terms (17):
APC11, APC6, APC7, APC8, AT1G06590, AT1G69400, AT2G20635, AT5G05510, AT5G26640, AT5G63135, ATZW10, BUB3.1, BUB3.2, BUBR1, MAD1, MAD2, PPK1
